Organism: Bos taurus
Source: Gene Ontology annotations
Aspect: biological process
Further genes annotated only to more specific terms: 324
Evidence codes: IEA electronic annotation; IMP mutant phenotype; ISS sequence or structural similarity

Genes annotated directly (2):
- ACLY (ATP citrate lyase): involved in, ISS
- GCG (glucagon): involved in, IMP PMID:8069456

Genes annotated directly: involved in, IEA (21):
- ELOVL6 (ELOVL fatty acid elongase 6)
- SC5D (sterol-C5-desaturase)
- HSD17B3 (hydroxysteroid 17-beta dehydrogenase 3)
- FAR1 (fatty acyl-CoA reductase 1)
- MLXIPL (MLX interacting protein like)
- ELOVL4 (ELOVL fatty acid elongase 4)
- ELOVL7 (ELOVL fatty acid elongase 7)
- HSD17B12 (hydroxysteroid 17-beta dehydrogenase 12)
- ACSS2 (acyl-CoA synthetase short chain family member 2)
- SREBF1 (sterol regulatory element binding transcription factor 1)
- MSMO1 (methylsterol monooxygenase 1)
- SELENOI (selenoprotein I)
- CH25H (cholesterol 25-hydroxylase)
- FASN (fatty acid synthase)
- ELOVL2 (ELOVL fatty acid elongase 2)
- BCKDK (branched chain keto acid dehydrogenase kinase)
- LOC508455 (estradiol 17-beta-dehydrogenase 12-like)
- ELOVL3 (ELOVL fatty acid elongase 3)
- FDFT1 (farnesyl-diphosphate farnesyltransferase 1)
- ACACA (acetyl-CoA carboxylase alpha)
- AGPS (alkylglycerone phosphate synthase)

GO term: lipid biosynthetic process
The chemical reactions and pathways resulting in the formation of lipids, compounds soluble in an organic solvent but not, or sparingly, in an aqueous solvent.
Identifier: GO:0008610
Synonyms: lipid anabolism; lipid biosynthesis; lipid formation; lipid synthesis; lipogenesis
Parent terms: is a lipid metabolic process; is a biosynthetic process
Child terms with annotated genes: fatty acid biosynthetic process (75); steroid biosynthetic process (49); isoprenoid biosynthetic process (25); ether lipid biosynthetic process (5); phospholipid biosynthetic process (141); glycolipid biosynthetic process (58); sphingolipid biosynthetic process (57); glycerolipid biosynthetic process (130); neutral lipid biosynthetic process (20); fatty acid derivative biosynthetic process (15)
